Gene list: SK-N-AS
Species: Homo sapiens
Database: Enrichr library DepMap WG CRISPR Screens Broad CellLines 2019
Set type: genes whose CRISPR knockout reduces the fitness of a cancer cell line
Resource: https://depmap.org/

Genes (353):
AAAS, AAR2, ABCG1, ABT1, ACSL3, ACTG1, ACTR3, ADAR, ADAT3, ADNP, AGPAT1, AHCYL1, AKR7A3, ALG12, ALG6, ALG8, ANKS6, API5, APOC1, ARID3A, ARMC6, ARPC2, ASF1B, ASH1L, ASH2L,
ASPM, ASS1, ATAD5, ATP2B1, ATXN10, BET1, BOLA2, BRAT1, BRD8, BRPF1, BTAF1, BTF3, C19orf67, C6orf15, C8orf33, CA7, CASC3, CBLN1, CCDC12, CCDC43, CCDC71L, CCDC78, CCP110, CCS, CD2BP2,
CDIN1, CDK4, CDK5RAP2, CENPO, CENPP, CEP120, CEP135, CEP152, CEP295, CEP55, CHAMP1, CHCHD5, CHLSN, CHTF18, CHTOP, CIAO2A, CLK2, CLPS, COIL, COP1, CPAMD8, CSDE1, CSK, CSNK1D, CTAGE9,
CTC1, CTU1, CWC25, CYB5R4, CYFIP1, CYP4F11, DDA1, DDN, DDRGK1, DDX19B, DDX39B, DET1, DGCR8, DHX29, DHX35, DIDO1, DLGAP5, DMRTA2, DNAJA1, DNAJB6, DNAJC2, DNMT1, DOLPP1, DPH1, DPH2,
DPH5, DPH7, DPM1, DPPA5, DROSHA, DYNC1LI2, EAF1, EAPP, EED, EHMT1, EHMT2, EIF3J, ELAVL1, ELMO2, ELOF1, ELP4, EMC6, ENKD1, EPC2, ESPN, EXOC2, FBN3, FDX2, FIS1, FOXL2,
FRG1, FRG2C, FZR1, GABPB1, GATA3, GJC1, GLRX3, GOLGA6L6, GPATCH1, GPI, GPR137C, GTF2H2, GTF3C3, GTSE1, H1-4, H2AC18, H2BC10, H2BC15, H2BC18, H2BC3, H3C1, HAND2, HAUS2, HBS1L, HNRNPA1L2,
HSD11B1L, HSPA8, IGF1R, ILK, INS, IRS2, ISL1, ITGA4, ITGAV, KCNK4, KDM4A, KDSR, KHDC4, KIAA1143, KIF20A, KIF20B, KMT2A, KRTAP5-9, KRTCAP2, LAMTOR1, LARP4, LCMT1, LDB1, LENG1, LIMS1,
LIN52, LIN54, LINC02875, LSM10, LTB4R2, LTBP3, LUC7L2, MAD2L1BP, MCRS1, MED24, MED25, MED27, MED31, MEN1, METTL23, MEX3A, MIB1, MINDY2, MOK, MSRB1, MT2A, MXRA7, MZF1, NAGLU, NCDN,
NDUFA13, NDUFS3, NEK6, NEMF, NFATC2IP, NIPBL, NPIPA5, NPIPB5, NPIPB6, NRAS, NSRP1, NUFIP1, NXT1, OGFR, OR2A1, OR4A47, OR4N2, OSBP, OST4, OXA1L, OXSM, PA2G4, PAGR1, PALB2, PARN,
PAXIP1, PCNT, PCNX3, PDCL, PEF1, PFDN4, PGLS, PGP, PGPEP1, PHC2, PHOX2B, PIGB, PIK3CA, PLAGL2, PMM2, POLE3, PPP4R3A, PRODH, PRPF39, PRR12, PSMD9, PSRC1, PTDSS1, PTMA, PUM1,
PXN, QRICH1, RAC3, RAD1, RANBP1, RBM15, RBM33, RBM4, RBM5, RBSN, RBX1, REXO2, RFC1, RHEB, RNASEH2A, RPL35A, RRAGA, SAFB2, SAP130, SCAF4, SCNM1, SCRN2, SEMA6B, SEPHS1, SGPP1,
SHOC2, SIVA1, SKIC2, SKIC3, SLBP, SLC2A1, SLC30A9, SLC31A1, SLX9, SMARCA4, SMG8, SNRPA, SOCS3, SP2, SPG21, SPICE1, SREK1, SSB, STK11, STRA13, STT3A, STX12, SUZ12, TADA2B, TAF13,
TAF4, TBC1D31, TBP, TDP2, TEPSIN, TFPT, TGFBRAP1, THUMPD1, TIGD1, TIPRL, TMEM240, TOMM70, TRAF2, TRIT1, TRMT6, TRMT61A, TRNAU1AP, TSC22D2, TTC14, TTF1, TUBD1, TWF1, TXNDC17, UBA6, UBE2C,
UBE2O, UBE2Q1, UBE3D, UCHL5, UCN, UPF3A, USH1G, USP17L5, UTP6, VPS16, VPS45, VPS72, WBP1L, WDR83, WDR83OS, WDTC1, WRAP53, WRAP73, XKR7, YTHDF2, ZACN, ZBTB2, ZC3H13, ZC3H3, ZFR,
ZNF133, ZNF335, ZNHIT1
